Transcription factor: RBAK (RB associated KRAB zinc finger)
Species: Homo sapiens
Database: ChEA3 tissue library, retina
Content: genes co-expressed with the factor in samples of this tissue

Co-expressed genes (300):
ZNF654, RLF, ZNF721, ARMC8, JMY, ARB2A, PHF3, LATS1, INTS8, IPMK, DYRK2, MSL2, ZNF879, RCOR3, AUH, ZNF510, SNAPC3, CWC22, EMSY, CCDC174, CNOT7, NR1D2, C9orf72, IKZF5, FAM184A,
EPC2, ARID4B, ARL5B, KIAA1958, ATF2, MACO1, ZBED8L, SMARCA5, RP11-213G2.3, KPNA1, CCNT2, TSLIG2, METTL14, BCLAF1, ZBTB18, DCP1A, GTF2I, ZNF197, ZMYM2, MAP4K3, RAB11FIP2, ZNF518B, ZFP37, PPP4R3B, PDIK1L,
WAC, UBA5, ODR4, XPA, CEP85L, SAMTOR, BTAF1, KMT5B, MON2, ZNF138, MATR3, CAMSAP2, FZD3, TTC21B, TOP2B, RB1CC1, CREB1, HSF2, ZBTB10, SF3B1, CHD1, PMS1, MIER3, ZNF12, LZTFL1,
CAPN7, YTHDC1, USP42, RCBTB1, GLCCI1, SREK1IP1, LARP1B, ORMDL1, U2SURP, PAN3, CDKN2AIP, ANKRD49, DHX36, RALGPS2, ZNF655, NFXL1, ATF7IP, RBM48, SLC36A4, MARCHF7, CRBN, ZBTB41, RSBN1, NAA16, CCT6A3P,
GPBP1, PRKAB2, ZCCHC10, RBBP4, CNOT6L, MTF2, CUL3, SRPK2, SPICE1, ZHX1, PDS5B, CDC40, EFCAB7, N4BP2, ZNF189, ARL14EP, PPP1R21, MED13L, SKIL, AKT3, MLLT10, TRIM33, TMEM170B, LCORL, TNKS,
ZFYVE16, NSD3, ZDHHC17, TADA1, PPIEL, TRMT13, TRAPPC13, THAP9, RNF38, ZBTB26, GPR62, PHF20L1, COG3, ZNF354C, ZNF502, IQCB1, PIKFYVE, FBXO42, RSF1, ZNF33B, PKN2, CD207, TRAF6, ZSCAN12, ZNF354A,
USPL1, SIRT1, GS1-304P7.2, PPP4R2, SMIM13, RFX3, NAA35, PLCL2, ACVR2A, TLK1, RP4-777O23.3, PAPOLG, REV1, ZNF143, KDM3A, RMND5A, GNPDA2, ZNG1B, SECISBP2, AASDH, NR2C1, CXXC4, CCDC82, UBXN7, PPP6R3,
PAPOLA, ZNF678, NIPBL, RAD21, USP47, SUDS3, DDHD2, CEP290, AMER2, PHIP, LZIC, ZBTB11, ZNF214, RBM33, SMC3, CDH12P2, ZNF141, ZNF638, ZFP62, OSGEPL1, CCT6A2P, C2orf68, CCNG2, PIK3R1, ZNF34,
PRPF18, PANK3, ZMYM5, CILK1, TRIM9, KMT2E, CRACD, CSRNP3, STAU2, RBM12B, ZNF488, CTAGE3P, SPAST, UBR5, ZNF292, DCAF17, NR2C2, UBXN4, MATCAP2, PCDHA11, GS1-304P7.1, PIBF1, GUF1, AFF4, LCA5,
UPF2, DIP2B, MIA3, MEIS1, MMD2, SCRN3, RASGEF1B, PUM1, BMI1, FNDC3A, ZNF608, SLC25A36, RPL12P30, ZNF484, MAP3K7, PHF10, ZNF10, PPP2R5E, LONRF1, NEK4, RBPJ, FBXO11, CNOT6, CCDC181, CDADC1,
FBXO3, SASS6, MASP2, ZNF184, RP11-33B1.1, TRAPPC11, ZNF398, GPM6A, PLEKHA8, RP4-635E18.9, CHD7, NRCAM, WDR33, ING3, PSIP1, KDM7A, YEATS2, SP3, MRPS31P5, RSRC2, ARL6, SMARCAD1, PPM1L, ZNF318, UNC5CL,
NSUN6, TUT7, ZNF644, ZBTB44, PTAR1, STXBP5L, RBM27, SLC22A23, CAND1, CRY1, ARL5A, KRIT1, BEND7, AFTPH, ZC3H11A, ANKRA2, FNBP4, CASD1, PCM1, RC3H2, CEP295, PRKRA, KDM5B, ATM, VPS36
